Set: peripheral nervous system development
Species: Homo sapiens
Database: Harmonizome dataset GO Biological Process Annotations 2025
Description: The process whose specific outcome is the progression of the peripheral nervous system over time, from its formation to the mature structure. The peripheral nervous system is one of the two major divisions of the nervous system. Nerves in the PNS connect the central nervous system (CNS) with sensory organs, other organs, muscles, blood vessels and glands. (Gene Ontology, GO_0007422)
Link: http://amigo.geneontology.org/amigo/term/GO:0007422
Set type: biological process
Association: gene-biological process associations from curated gene annotations
Measurement: association by literature curation

Genes (22):
- PSPN (persephin)
- UGT8 (UDP glycosyltransferase 8)
- GDNF (glial cell derived neurotrophic factor)
- ADGRB1 (adhesion G protein-coupled receptor B1)
- EGR2 (early growth response 2)
- SCN8A (sodium voltage-gated channel alpha subunit 8)
- NF1 (neurofibromin 1)
- GPC1 (glypican 1)
- GFRA3 (GDNF family receptor alpha 3)
- ADGRG6 (adhesion G protein-coupled receptor G6)
- NRG1 (neuregulin 1)
- SOX8 (SRY-box transcription factor 8)
- ERBB3 (erb-b2 receptor tyrosine kinase 3)
- NFASC (neurofascin)
- ARTN (artemin)
- GSTM3 (glutathione S-transferase mu 3)
- NEUROG3 (neurogenin 3)
- PXMP2 (peroxisomal membrane protein 2)
- ALDH3A2 (aldehyde dehydrogenase 3 family member A2)
- SERPINI1 (serpin family I member 1)
- ADGRB2 (adhesion G protein-coupled receptor B2)
- SOX10 (SRY-box transcription factor 10)
